GO term: negative regulation of osteoclast development
Species: Sus scrofa
Database: Gene Ontology annotations
Description: Any process that stops, prevents or reduces the frequency, rate or extent of osteoclast development.
Identifier: GO:2001205
Synonyms: negative regulation of osteoclast cell development
Parent terms: is a negative regulation of osteoclast differentiation; is a regulation of osteoclast development
Regulates: negatively regulates osteoclast development
Aspect: biological process
Evidence codes: IEA electronic annotation; ISS sequence or structural similarity

Genes annotated directly (3):
- FBN1 (fibrillin 1): involved in, IEA
- FBXW7 (F-box and WD repeat domain containing 7): involved in, IEA
- LTF (lactotransferrin): involved in, ISS
